GO term: habituation
Species: Rattus norvegicus
Database: Gene Ontology annotations
Description: A decrease in a behavioral response to a repeated stimulus. This is exemplified by the failure of a person to show a startle response to a loud noise that has been repeatedly presented.
Identifier: GO:0046959
Parent terms: is a nonassociative learning
Aspect: biological process
Evidence codes: IEA electronic annotation; ISO sequence orthology

Genes annotated directly (1):
- Shank1 (SH3 and multiple ankyrin repeat domains 1): involved in, IEA; ISO

Genes annotated directly: acts upstream of or within, ISO (7):
- Kalrn (kalirin, RhoGEF kinase)
- Ckap5 (cytoskeleton associated protein 5)
- Atp1a3 (ATPase Na+/K+ transporting subunit alpha 3)
- Comt (catechol-O-methyltransferase)
- Drd1 (dopamine receptor D1)
- Epm2a (EPM2A glucan phosphatase, laforin)
- Dgki (diacylglycerol kinase, iota)
